Organism: Rattus norvegicus
Source: PathWhiz, Enrichment Map gene sets
Note: members projected from human orthologs

Genes (20):
Cant1, Gda, Dpyd, Rrm2b, Cmpk2, Itpa, Rrm2, Dhodh, Nme6, Tyms, Dpys, Tymp, Cda, Upp2, Upb1, Ctps1, Dctd, Cad, Uckl1, Ak3

Pathway: Pyrimidine Metabolism
Identifier: PW000160
